Organism: Homo sapiens
Source: TFLink, small-scale evidence

Targets (76):
- ANGPT2 (angiopoietin 2): inferred by curator [TRED, TRRUST]; PMID 17202159, 15003510, 29087512
- ANPEP (alanyl aminopeptidase, membrane): inferred by curator [TRED, TRRD_via_DoRothEA, TRRUST]; PMID 17202159, 29087512, 14507917, 11752324
- APP (amyloid beta precursor protein): inferred by curator [TRRUST]; PMID 12890557, 29087512
- ATP5F1B (ATP synthase F1 subunit beta): inferred by curator [TRED]; PMID 17202159
- BRCA1 (BRCA1 DNA repair associated): inferred by curator [FANTOM4_via_DoRothEA, TRED]; PMID 17202159, 12637547, 20211142
- CCNA2 (cyclin A2): inferred by curator [TRED]; PMID 17202159
- CCND1 (cyclin D1): inferred by curator [TRED]; PMID 17202159
- CD163 (CD163 molecule): inferred by curator [TRED, TRRUST]; PMID 17202159, 29087512, 10725797
- CD34 (CD34 molecule): inferred by curator [TRED]; PMID 17202159
- CD4 (CD4 molecule): inferred by curator [TRED]; PMID 17202159
- CDK1 (cyclin dependent kinase 1): inferred by curator [ORegAnno, PAZAR, TRED, TRRUST]; PMID 26578589, 18971253, 17202159, 29087512, 7867724
- CDKN1A (cyclin dependent kinase inhibitor 1A): inferred by curator [TRRUST]; PMID 29087512, 11114728
- CDKN2A (cyclin dependent kinase inhibitor 2A): chromatin immunoprecipitation assay, inferred by curator [HTRI, TRRUST]; PMID 22900683, 19340300, 29087512, 17370299
- CGA (glycoprotein hormones, alpha polypeptide): inferred by curator [TRED, TRRUST]; PMID 17202159, 29087512, 15637148
- CHGA (chromogranin A): inferred by curator [TRED]; PMID 17202159
- CHRNE (cholinergic receptor nicotinic epsilon subunit): inferred by curator [TRED, TRRUST]; PMID 9677435, 17202159, 29087512
- CSF2 (colony stimulating factor 2): inferred by curator [TRED, TRRUST]; PMID 17202159, 29087512, 12646185
- CSF3R (colony stimulating factor 3 receptor): inferred by curator [TRED, TRRUST]; PMID 17202159, 29087512, 7964503
- CXCL8 (C-X-C motif chemokine ligand 8): inferred by curator [TRRUST]; PMID 12438253, 29087512
- CYP11A1 (cytochrome P450 family 11 subfamily A member 1): inferred by curator [TRED]; PMID 17202159
- EGR1 (early growth response 1): inferred by curator [TRED, TRRUST]; PMID 17202159, 29087512, 9207063
- ERG (ETS transcription factor ERG): inferred by curator [TRED, TRRUST]; PMID 17202159, 29087512, 7731694
- ETS1 (ETS proto-oncogene 1, transcription factor): inferred by curator [TRED]; PMID 17202159
- FGF1 (fibroblast growth factor 1): inferred by curator [TRED]; PMID 17202159
- FLI1 (Fli-1 proto-oncogene, ETS transcription factor): inferred by curator [TRED, TRRUST]; PMID 17202159, 19829305, 29087512
- FLII (FLII actin remodeling protein): inferred by curator [TRED]; PMID 17202159
- FLT1 (fms related receptor tyrosine kinase 1): inferred by curator [TRED]; PMID 17202159
- FOS (Fos proto-oncogene, AP-1 transcription factor subunit): inferred by curator [TRED]; PMID 17202159
- FOSL1 (FOS like 1, AP-1 transcription factor subunit): inferred by curator [FANTOM4_via_DoRothEA, TRED]; PMID 13679379, 17202159, 20211142
- GATA1 (GATA binding protein 1): inferred by curator [TRED]; PMID 17202159
- GBA1 (glucosylceramidase beta 1): inferred by curator [TRED]; PMID 17202159
- HBEGF (heparin binding EGF like growth factor): inferred by curator [TRED]; PMID 17202159
- HPSE (heparanase): inferred by curator [TRED]; PMID 17202159
- ICAM1 (intercellular adhesion molecule 1): inferred by curator [TRRUST]; PMID 9572487, 29087512
- IL12B (interleukin 12B): inferred by curator [ORegAnno, PAZAR, TRED, TRRUST]; PMID 26578589, 10657616, 18971253, 17202159, 29087512
- IL2 (interleukin 2): inferred by curator [TRED]; PMID 17202159
- IL5 (interleukin 5): inferred by curator [TRED, TRRUST]; PMID 17202159, 29087512, 10212281, 19487701
- JAK3 (Janus kinase 3): chromatin immunoprecipitation assay, inferred by curator [HTRI, TRED]; PMID 17202159, 12794134, 22900683
- JUN (Jun proto-oncogene, AP-1 transcription factor subunit): inferred by curator [TRED]; PMID 17202159
- JUNB (JunB proto-oncogene, AP-1 transcription factor subunit): inferred by curator [TRED]; PMID 17202159
- KCNH2 (potassium voltage-gated channel subfamily H member 2): inferred by curator [TRRUST]; PMID 29087512, 7731694
- KRAS (KRas proto-oncogene, GTPase): inferred by curator [TRED]; PMID 17202159
- KRT18 (keratin 18): inferred by curator [TRED]; PMID 17202159
- LCK (LCK proto-oncogene, Src family tyrosine kinase): inferred by curator [TRRUST]; PMID 29087512, 7970721
- LIF (LIF interleukin 6 family cytokine): chromatin immunoprecipitation assay, inferred by curator [GTRD, TRED]; PMID 27924024, 17202159
- MDM2 (MDM2 proto-oncogene): inferred by curator [TRED, TRRUST]; PMID 17202159, 29087512, 12750288
- MGAT5B (alpha-1,6-mannosylglycoprotein 6-beta-N-acetylglucosaminyltransferase B): inferred by curator [TRED]; PMID 17202159
- MMP1 (matrix metallopeptidase 1): inferred by curator [TRRUST]; PMID 21244711, 29087512
- MMP2 (matrix metallopeptidase 2): inferred by curator [TRRUST]; PMID 22108824, 29087512, 19939245
- MMP3 (matrix metallopeptidase 3): inferred by curator [TRED, TRRUST]; PMID 10358095, 17202159, 29087512
- MMP9 (matrix metallopeptidase 9): inferred by curator [TRED, TRRUST]; PMID 12438253, 17202159, 29087512
- MSR1 (macrophage scavenger receptor 1): inferred by curator [TRED, TRRUST]; PMID 17202159, 29087512, 8114743
- MYB (MYB proto-oncogene, transcription factor): inferred by curator [TRED]; PMID 17202159
- MYBL1 (MYB proto-oncogene like 1): inferred by curator [TRED]; PMID 17202159
- MYC (MYC proto-oncogene, bHLH transcription factor): inferred by curator [TRED, TRRUST]; PMID 22108824, 17202159, 29087512, 12695333
- NAE1 (NEDD8 activating enzyme E1 subunit 1): inferred by curator [TRED]; PMID 17202159
- NOL3 (nucleolar protein 3): inferred by curator [TRED]; PMID 17202159
- NTRK1 (neurotrophic receptor tyrosine kinase 1): inferred by curator [TRED]; PMID 17202159
- PDE7A (phosphodiesterase 7A): inferred by curator [TRED, TRRUST]; PMID 17202159, 29087512, 12737631
- PLAU (plasminogen activator, urokinase): inferred by curator [TRED]; PMID 17202159
- PSEN1 (presenilin 1): inferred by curator [TRED]; PMID 17202159
- PTHLH (parathyroid hormone like hormone): inferred by curator [TFactS_via_DoRothea, TRED]; PMID 12628005, 17202159, 22761861
- RAF1 (Raf-1 proto-oncogene, serine/threonine kinase): inferred by curator [IntAct_via_DoRothEA]; PMID 18242510, 24234451
- SPP1 (secreted phosphoprotein 1): inferred by curator [TRED]; PMID 17202159
- SURF1 (SURF1 cytochrome c oxidase assembly factor): inferred by curator [TRED]; PMID 17202159
- SURF2 (surfeit 2): inferred by curator [TRED]; PMID 17202159
- TCEAL1 (transcription elongation factor A like 1): inferred by curator [FANTOM4_via_DoRothEA]; PMID 10918595, 20211142
- TERT (telomerase reverse transcriptase): inferred by curator [TRED, TRRUST]; PMID 17202159, 29087512, 14611815
- TFEC (transcription factor EC): inferred by curator [TRED]; PMID 17202159
- TGFBR2 (transforming growth factor beta receptor 2): inferred by curator [TRED]; PMID 17202159
- THBD (thrombomodulin): inferred by curator [TRED]; PMID 17202159
- TLR9 (toll like receptor 9): inferred by curator [TRRUST]; PMID 15294971, 29087512
- TNC (tenascin C): inferred by curator [TRRUST]; PMID 10618716, 29087512
- TP53 (tumor protein p53): inferred by curator [FANTOM4_via_DoRothEA, TRED, TRRUST]; PMID 8649821, 20211142, 10510472, 17202159, 29087512
- TWF2 (twinfilin actin binding protein 2): inferred by curator [TRED]; PMID 17202159
- VWF (von Willebrand factor): inferred by curator [TRED, TRRUST]; PMID 17202159, 29087512, 9444957

Transcription factor: ETS2 (ETS proto-oncogene 2, transcription factor)
